SREBF2 (sterol regulatory element binding transcription factor 2)
Homo sapiens, ChEA3 tissue library, endocrine glands

Content: genes co-expressed with the factor in samples of this tissue

Co-expressed genes (300):
CADM4, IPMK, PRLR, NCKIPSD, ACTN4, KIF13B, MYO5A, DCTN1, LRRC61, VMO1, TNFSF10, FOXL2, CISD1, SLC4A2, GREM2, PTPN23, LYNX1, RAB11FIP5, PVALB, GATA3, RALB, CRACD, SCD, KIF5B, FBLN1,
PAX1, ESRRG, SELENOI, ZBED10P, PCDHAC2, RTN1, ARHGEF37, EPN3, SYCP2L, FAM107B, RAPGEF5, EFNB3, LRP10, CHRNA4, SMKR1, ANKRD52, HMGXB3, ETS2, ADAM23, CASR, PTN, TMEM61, GLS, RAB19, DIRAS1,
BSPRY, ANKRD34B, ITGAV, ARF3, PACS1, VDR, EPOP, HSFX1, RCAN1, SV2A, MAFB, PCDHAC1, SCAMP5, RAB17, ARL6, B4GALNT3, SLC36A1, AL034550.1, GAD1, CAB39L, SIX1, GPR162, MAGEE1, MSX2, RAB15,
FILIP1L, PPM1H, ANO6, FASN, ATP1B1, HCG4P3, CNNM3, SCRN1, DSC2, PLCL1, SEPTIN5, SGK1, OSGIN2, EEIG1, LGI2, EZR, SPTBN2, YPEL2, B4GALNT4, DMRT2, CHGA, CXCL16, EPB41L3, RNF217, MCC,
LAMB2, KLF17P2, TM4SF5, SLC9D1, BCL2L2, IL4R, FBXO2, CCDC86, GCM2, ZNF664, STXBP5, SLC7A8, TINF2, DCAF12L2, RAB6D, GLTPD2, INPP1, PLCB1, MBOAT7, NEXMIF, RAB6C, DSG2, MEGF8, EMX1, RARRES2,
TSSK5P, NLRP5, TMEM127, DENND1C, HSPB8, ESPN, FAM171A1, CD59, NPY6RP, SYK, LOC102723475, RTN4, CBX6, SIGLEC5, PNPLA6, ATP7B, AHCYL1, PEX5, TEAD2, RLN1, BX842568.1, MORN5, RIMS3, RP11-1223D19.5, CYFIP2,
LEPROT, PITPNM2, ROR1, ATP6AP2, CD109, TDRKH, TRPV2, MINK1, RP11-730A19.9, SRCAP, ACO2, CHDH, THSD7A, CAPN2, MICALL1, TMEM185B, AP1B1, PRKCG, DAXX, SLC7A7, SPTB, COL26A1, CANT1, LANCL1, S100A11,
NDRG1, MICOS10-NBL1, SYNGR3, NUCB1, TNIP1, EPHA7, ABCG4, CFAP95, PLAT, FMN2, PLA2G4A, EIF2AK1, SLC1A4, OTUD1, DMTN, LRRC4, PHKA1, YPEL5, MAP7, ACTR1B, KANSL1L, CRIM1, IARS2, PLA2G3, CTPS1,
HOXB2, CGN, CTC-281F24.5, SPR, KCNJ13, KIAA1549L, WWP1, SLC49A4, PRDM4, STK38L, LACC1, PIEZO1, ALOX12B, SLAIN1, DNAH11, AC006994.3, PRR18, RNF213, PGM1, SYT12, PLA1A, PHC1P1, ACVR1B, PARP1, ACSL3,
TNFRSF18, NXPE2, RAB5B, ARHGEF3, TPSP2, H1-0, FBXO41, ENPEP, CH17-140K24.5, RELL2, PDZD8, CLTB, MADD, MAPRE3, DHRS7, SCMH1, ZC3H13, CD46, PRRC2B, PTMS, GIGYF2, CLIC6, FGF19, NDST2, FUCA2,
MGAT4A, RTKN, UPF1, AC079325.6, KL, NF2, PPP1R26, RP1-128M12.3, ABHD8, CYB561, WDTC1, ENTREP2, SEPTIN3, COG2, SERINC2, SLC39A6, B4GALT6, STEAP3, ABCG1, ROR2, PDE4A, SLC9A2, PAM, KCNH2, FOXO3B,
DENR, FLII, STARD4, SEPTIN9, AMIGO1, PLP1, ATP5PBP5, RFC1, SNX12, KLHDC7B, KTN1, NUCB2, FAM25C, SLC4A3, ANXA7, CDIPT, CCDC184, VAPB, ZMYND15, RCBTB1, CHD3, SLC12A4, NHSL3, GJA1, EFCAB14
